enlarged floor plate
Mus musculus, Mouse Genome Informatics, Mammalian Phenotype annotations of single-gene genotypes

increased size of the specialized glial structure (non-neuronal cells) situated at the ventral midline of the embryonic neural tube; this structure spans the anteroposterior axis from the midbrain to the tail regions, separating the left and right basal plates of the developing neural tube, and serves as an organizer to ventralize tissues in the embryo as well as to guide neuronal positioning and differentiation along the dorsoventral axis of the neural tube

Identifier: MP:0012675
Synonyms: expanded floor plate; increased floor plate size; widened floor plate
Parent terms: is a abnormal floor plate morphology

Genes whose perturbation gives this phenotype (5):
- Vangl2 (VANGL planar cell polarity 2): Vangl2<Lp-m1Jus>/Vangl2<Lp-m1Jus> PMID:11401449; Vangl2<M1Yzcm>/Vangl2<+> PMID:23359061
- Gpr161 (G protein-coupled receptor 161): Gpr161<tm1Lex>/Gpr161<tm1Lex> PMID:23332756
- Dll1 (delta like canonical Notch ligand 1): Dll1<tm1Gos>/Dll1<tm1Gos> PMID:12441287
- Ptk7 (PTK7 protein tyrosine kinase 7): Ptk7<Gt(Betageo)1Matl>/Ptk7<Gt(Betageo)1Matl> PMID:15229603
- Rtel1 (regulator of telomere elongation helicase 1): Rtel1<tm1Pml>/Rtel1<tm1Pml> PMID:15210109
